ZIC1 (Zic family zinc finger 1)
Homo sapiens, DoRothEA, low-confidence levels D and E

Confidence scale: A (highest, curated) to E (lowest, predicted from motifs or co-expression)

Confidence E, positive mode of regulation (895):
SLCO1C1, NOL4L, TBC1D23, CARS2, TIAM1, MAGEB2, DNAAF1, CETN1, SH3BGRL3, NKTR, NYAP1, C6orf120, PTPRE, EIF3B, KLF11, GRM4, FAM3A, UBTF, NRSN1, RXRB, RESF1, FAM110A, PIF1, EWSR1, TPST2,
UBTD1, LIMS2, MAP2K3, MED22, NFIA, LIAT1, PRMT2, DPYSL4, GAD2, BAZ1A, BAHCC1, GPBP1, TFDP3, GRIA2, KLF10, BCL7B, PAPLN, ANKRD17, DCDC2, PDE4A, LCE1D, AQP2, MLC1, RER1, ACSL1,
GSE1, ARHGAP22, NPTX1, CA10, NOL3, MRPL40, NHS, GRSF1, PRKAR1B, DNAJC28, PAX5, CEBPG, SLC2A12, EDAR, PRMT1, PPFIBP2, LIMCH1, RAPGEFL1, C12orf42, CACNA1G, SHBG, DMKN, BIK, DRC11, ZDHHC11,
FNDC3A, SRGAP2B, CYP4A22, NEFM, A4GALT, PTPN18, CDK3, ATP6V1C2, SYNGR3, PXN, PRSS22, CACHD1, SPAG4, AMPD2, NBEA, RYR1, KYAT1, LRRC15, APLF, CCL25, ST8SIA3, LCN8, PAICS, PMAIP1, CES3,
RANBP10, NFASC, MCM8, RAD52, ESRP2, HPS3, CACNG7, ADPRS, SMPD4, KRAS, WIF1, KRTAP10-3, RPL30, PXDC1, LMOD2, OR9I1, CYBA, MYL7, NME2, WDR90, HOXB8, MAGED4B, BCL2L13, SLC2A11, TAS1R2,
TRDN, ZIC4, EPN2, WFDC5, MFGE8, CRTC3, SUGP1, MOBP, KCNK2, TLR9, ATP1A2, SPDYC, FAM114A1, RBPJL, ABTB3, CIMAP1D, PCNX3, MS4A6A, CASP6, HS6ST2, ZNF512B, MMP15, BNIP3L, NSD2, FAM120C,
FAM47E-STBD1, RRS1, ACSM6, TMEM147, MBIP, ZSCAN25, GPLD1, FKBP2, LINC03040, SUSD2, CAPZB, AXIN1, SPG21, RHBDL1, YWHAB, GABRD, BCAN, ATP5F1D, RAB11FIP5, CFAP410, CRYZ, KRTAP10-7, PTP4A3, MB, PPP1R12C,
OPALIN, SNCB, TYRO3, CDIP1, IL11, PA2G4, TRAF3IP3, DPEP1, DENND1B, TIMM13, GRM8, DDX3X, ZBTB25, PHF19, ADCY3, TNP2, POLR2J3, WASHC2C, ETNPPL, MEGF10, LAYN, POMGNT1, WWP2, MMEL1, CCDC71,
MRPL34, IL27, INPPL1, ESCO1, RASL11B, SYT4, EEIG1, ANK1, R3HCC1, FZD10, IFFO1, NOL6, GNG3, TMEM9B, R3HDM2, B3GNT2, GIGYF2, TEDC2, PLCD1, MAPKBP1, ATP7A, STARD3, WNT3A, ATP1A3, MEMO1,
FUT9, PTH2R, PRKCZ, DOCK8, APOC1, XCL1, FLNC, OVOL3, GATA2, SLC38A12, KRABD5, CHMP2A, GPR108, STMN1, CAMKV, CMBL, ALG5, ELP3, B4GALNT3, TOMM20L, SYNDIG1L, DYNLL2, ERBB3, WNT16, CTTN,
ARSH, MICB, AGXT, EIF4G3, DPYSL2, PNLIP, ADGRE2, PLEKHH1, LARP7, USP36, NOL4, CARD8, NEUROD2, THSD7B, DDI2, PRKAG2, JPH3, STOML1, POU3F3, GLCE, AANAT, PPAT, VDAC1, ZWILCH, RPL18A,
ANKRD24, RRM2, FXYD7, GABRA1, MMD2, KRTCAP2, LGI4, ZFAND6, CDK5R2, KLHL29, TAGLN3, ZNF655, CCDC154, PINLYP, PIM2, LAMC2, DCUN1D1, AP4S1, VSNL1, REXO1, CTDP1, ZHX1, CACNG3, GPRASP2, OSCP1,
SYN1, MAP4K1, GYG2, PARP10, SSH3, CAPN11, ETV5, ANKDD1B, SCN2A, SYNGAP1, ITGB8, CARD10, TAF4, FOXRED1, ZNF286B, TTC36, L3MBTL1, RAB11FIP3, ZBTB44, CAMK2B, DCTN5, ZFP90, KCNJ11, IL17RB, KCNE1,
FOXN1, GRIN1, PRKD2, MORN4, LVRN, EDEM2, MMP17, KPNA1, GABBR2, PRAME, ROCK2, VASH1, SLC16A12, ANKRD23, ELOVL6, ZDHHC9, RBKS, CYTL1, GRIK3, KAAG1, COL18A1, MSMP, STMN4, LEP, KRTAP10-12,
TBCCD1, PMEPA1, WDR5, RAB30, KCNC4, CHD5, CEP55, KCNJ9, VASN, GAS2, DUSP4, POPDC1, RARA, PLXNB2, BAG2, CHD4, LRRC4B, BAMBI, GAS7, MBD3, TSSC4, CHN2, AGAP1, BEX4, HMX3,
THEM4, GPM6B, MPPED1, SPOCK3, BARHL2, SLX1B, RNF223, FBXL20, CRACDL, POLDIP3, RAI2, GDNF, PBLD, SLC32A1, MEF2D, ARSG, SMOX, MYL5, CDK10, LMO7, LRP3, SMYD1, RAB22A, ARHGEF10L, ID2,
FER1L5, DMBT1, AKAP1, WWC3, ATP11C, CPNE6, ETV4, GLB1L2, ZNF668, SH3GLB2, SRGAP2, NAPA, AKNA, NAV1, ZIC5, ABCG1, GFAP, MGAT5B, FTSJ3, CIMAP1A, CEMIP2, ZNF44, MYF6, TRIM41, MYBPC1,
PTK2B, GRIA4, TBL1XR1, RGS11, SLC29A1, SLC25A19, CYS1, ECE1, GABRA5, PRXL2B, EPS8L1, KRT73, ZNF433, GALNT9, C10orf71, MAPK8, BCL6B, SUV39H2, RPL4, CLCNKB, ZBTB1, ANK3, ZSCAN31, ABRAXAS2, PACS1,
SNX8, MINAR1, STK33, ZNF721, SAT2, HEXIM2, B4GALT6, ADARB1, MYEOV, PHF12, ATP8B3, RFX3, SSBP4, RASSF8, TCIRG1, STK3, KLHL41, TBXT, CAMK2A, PNPLA4, NUDT18, WDR18, OCLN, PAQR4, NDRG4,
SLC6A12, DIRAS2, KRTAP10-9, MYL1, SNAP25, CGB7, SNX14, TRAPPC1, GNAL, PET117, MICALL2, SORBS3, CALN1, EIF3M, MT3, BID, STX2, CKM, KRTAP10-4, TLE5, RBMX2, SDC3, SCX, BTBD2, ANKS1B,
ZNF266, NEFL, PLEC, CPEB2, ACY3, BZW1, PTCH2, ALG9, RNF11, MMS19, FLAD1, ABHD12B, GMEB2, MIEF1, ZNF286A, RASSF4, WDR59, ADGRA2, NEDD1, ATP2A1, PSMC5, RAB26, GRIK4, MED30, FSTL3,
VGF, LRCH1, ARHGAP9, SSNA1, UBL4A, ZHX1-C8orf76, ZC4H2, DGKE, FAM89A, NR2C2, TBX10, PRICKLE4, ZBTB7C, MVB12A, STK32C, MIA, CDH15, GPRASP3, SPATA20, ADSS1, CACTIN, APP, TMEFF2, ESPL1, RGS12,
IL4R, YPEL5, FRS3, EML2, CDK6, MROH1, SRPK3, GABRA6, BATF, DDIT3, APOE, CHD2, ZNF829, KCNQ1, CNTN2, DAO, TRIM13, ZBTB33, ANGPTL8, BRCA1, SH3BP4, IGSF9B, INSYN2A, ZNF382, DUT,
SHFL, LMNTD1, PRPS2, THOC6, GDF2, REXO4, ITSN1, PSMD6, PVALB, EEF1D, KRTAP3-3, ABCC1, NELL1, CENPO, WNK2, ARPP21, CALML3, BHMT2, DMGDH, VWA5B2, DCT, SBNO1, COL2A1, LRRC73, ABL1,
ACTR3, SMN2, SAE1, ZNF568, AMDHD2, NKX6-1, LRRC27, TUBB3, MLX, TMEM164, ZBED8L, RAB34, OPTN, IRF5, TERB1, USH1G, C1orf50, ZIC2, TOP2A, BCAR1, PLEKHJ1, CTDSP1, PNKD, HERC2, TSNAXIP1,
GRM3, NSMF, GRHL1, NEK8, HIRA, KIF13B, MAGED4, CDH16, FABP7, DOCK6, MESP1, FOXN3, DPP6, SEZ6L, SLC44A2, SGK2, ST3GAL3, CMIP, DPYSL5, XKR9, VAPA, JADE2, SLC33A2, GLI3, AK7,
PYCR1, DDX11, PTCD2, DGKQ, FBXL5, XCL2, SNCA, HAO1, MTARC2, ACADS, SMAD7, SYT13, FASN, FAM47E, TNFRSF11A, ADGRG2, BAIAP3, TMEM135, HIPK2, ACP4, SYT1, JARID2, MYL3, RPH3A, S100A3,
IRX6, GRB2, TMEM151B, CECR2, ACAP3, LAMTOR2, DNAJC13, SCG3, CNTNAP4, LRRC8A, MUSTN1, TMSB10, OAT, KLF15, PRR22, ATP2B2, TMEM63A, HLF, ARNT2, KCNJ12, KLF13, STX1B, ELOVL5, KIF5A, TMEM235,
MIDEAS, DUSP15, GPR158, RBFOX1, SLC8A2, TSPEAR, WHR1, PPM1J, CCDC3, AP3S1, CCL24, COX6A2, CA3, AMMECR1, NFATC4, MLLT6, KIF17, TLCD3A, TTLL9, GRIK5, SLC12A6, NEUROD1, CPSF2, UBE2C, ALX3,
ACTB, FBXO41, RAC2, CTDSP2, TUBB, GTF2F1, KCNC1, PCOLCE, C1orf159, ZNF491, CD63, CTXN1, GFI1, CSK, AEBP1, PTPN7, AHRR, OLFM1, CACNB2, DNAJC6, CCDC24, SETD7, LPIN2, MCF2L, NCLN,
VEZF1, UNC13D, SOX18, LRRC37B, TPX2, MTG2, LRRK1, PTGIR, CPLX2, NAA35, FGFRL1, CLN8, UHRF1, SRA1, C7orf33, CD8A, TMC6, USH1C, METTL14, TDRD7, PNPLA6, ISLR2, ZMYND8, MCRS1, JUND,
TRIM46, RFNG, VOPP1, TOB2, LBX2, STMN2, CBLN1, HHATL, POLR2J, SMIM10L2A, TCERG1L, STAG1, EVC2, ZNF709, IL17B, OBSL1, RORC, TTC9, ZNF202, CERK, HIP1R, STX4, ORC2, ZNF646, OVOL2,
CHL1, SCN1B, BEX3, SLCO1A2, CDHR1, COL20A1, ZSWIM7, SH3GL3, PUSL1, KCNQ2, STK25, KCNJ3, MYL2, NTMT1, DEPDC5, GBA2, TBC1D1, ATG10, LRRC36, SHD, ACTL6B, NAT9, HMBS, ANAPC2, TMEM179,
NOX5, BPIFA2, CEP164, SULT4A1, SLC25A45, DKK3, L3HYPDH, GINS4, CDC34, PILRA, CYP4A11, ZNF232, EFCAB13, SMARCA4, RPL7A, TAF1C, ZBTB32, CACNA1C, IRS4, DNM1L, OBSCN, MAEA, FOXG1, TGIF2, SLC12A5,
AMER2, PPP1R1B, ARMCX2, SRCIN1, PRDM8, MT1A, PIGG, TNS2, LSS, GLB1L3, SLC8B1, SETD2, LTF, PLP1, ATP4B, PELI3, CLVS2, MYOM2, PPP2R5C, GH1, KRTAP10-6, BRWD1, GPR39, SIGIRR, FSTL5,
NOL8, LMTK1, TNKS, LITAF, DNAH17, PSMG3, TTC28, NHSL3, PFKFB3, SLC29A2, TBC1D29P, MSRB1, WDR27, CFAP77, CRYAA, GSN, TMCC1, RPL36AL, APAF1, SLC15A3
